Disease: mucopolysaccharidosis type IIIB
Species: Xenopus laevis
Database: Alliance of Genome Resources disease annotations
Description: A mucopolysaccharidosis III characterized by neurodegeneration, behavioral problems, mild skeletal changes, and shortened life span that has material basis in homozygous or compound heterozygous mutation in NAGLU on chromosome 17q21.2.
Identifier: DOID:0111394
Synonyms: MPS 3 B; MPS3B; MPS III B; MPS IIIB; MPSIIIB; MPS IIIB - Sanfilippo syndrome B
Parent terms: is a autosomal recessive disease; is a mucopolysaccharidosis III
Evidence codes: IEA electronic annotation

Associated genes (1):
- naglu.L (N-acetylglucosaminidase, alpha L homeolog): implicated via orthology, IEA based on NAGLU (Hsa)
